GO0005840 ribosome
Mus musculus, miEAA, miRWalk GO mature

microRNAs (6):
mmu-miR-324-3p mmu-miR-30e-5p mmu-miR-1a-3p mmu-miR-24-3p mmu-miR-425-5p mmu-miR-9-5p
